# homologous recombination

Organism: Candida albicans SC5314
Source: Gene Ontology annotations
Aspect: biological process
Evidence codes: IMP mutant phenotype

A DNA recombination process that results in the exchange of an equal amount of genetic material between highly homologous DNA molecules.

Genes annotated directly (2):
- SPO11 (Spo11p): acts upstream of or within, IMP PMID:31558727
- REC8: acts upstream of or within, IMP PMID:31558727

Further genes annotated to more specific terms (28):
TOP2, RAD1, MSH2, CAALFM_CR10180WA, YBL053, RAD51, CAALFM_C207530CA, RAD10, CAALFM_C600770CA, RDH54, CDC28, CAALFM_C112840WA, RAD50, CAALFM_C406150CA, CAALFM_C402820WA, RAD52, CAALFM_C600540WA, POL1, CAALFM_C304040WA, DLH1, TEL1, MRE11, MPH1, SKP1, CAALFM_CR01790CA,
RAD57, MSH3, RAD54

Identifier: GO:0035825
Synonyms: interchromosomal DNA recombination; interstrand DNA recombination
Parent terms: is a DNA recombination
Child terms with annotated genes: gene conversion (9); reciprocal homologous recombination (24)
